ovary theca
Mus musculus, Alliance of Genome Resources curated wild-type expression

Identifier: EMAPA:35636
Parent terms: part of ovary
Child terms with annotated genes: ovary theca interna (1)
Aspect: anatomical structure

Genes expressed here (35):
- Pnck (pregnancy upregulated non-ubiquitously expressed CaM kinase): (TS28, RNA in situ) PMID:10673339
- Snai2 (snail family zinc finger 2): (TS28, immunohistochemistry) PMID:25092544
- Nr0b1 (nuclear receptor subfamily 0, group B, member 1): (TS28, RNA in situ) PMID:9121493
- Kdr (kinase insert domain protein receptor): (TS28, knock-in reporter) PMID:20848132
- Cd99l2 (CD99 antigen-like 2): (TS28, RNA in situ) PMID:12706889
- Folr1 (folate receptor alpha): (TS28, immunohistochemistry) PMID:27122634
- Thbd (thrombomodulin): (TS28, immunohistochemistry) PMID:28306049
- Col6a1 (collagen, type VI, alpha 1): (TS28, RNA in situ) PMID:17452023
- Tgfbr3 (transforming growth factor, beta receptor III): (TS28, immunohistochemistry) PMID:18236212
- Spry4 (sprouty RTK signaling antagonist 4): (TS28, knock-in reporter) PMID:29964027
- Lbx2 (ladybird homeobox 2): (TS28, RNA in situ) PMID:20820887
- Sparc (secreted acidic cysteine rich glycoprotein): (TS28, RNA in situ) PMID:2440898
- Timp4 (tissue inhibitor of metalloproteinase 4): (TS28, RNA in situ) PMID:12151094
- Chst3 (carbohydrate sulfotransferase 3): (TS28, knock-in reporter)
- Acvr2b (activin receptor IIB): (TS28, RNA in situ) PMID:7748787
- Bnc2 (basonuclin zinc finger protein 2): (TS28, immunohistochemistry) PMID:26923665
- Cyp11a1 (cytochrome P450, family 11, subfamily a, polypeptide 1): (TS28, immunohistochemistry) PMID:25725066
- Mmp17 (matrix metallopeptidase 17): (TS28, knock-in reporter)
- Bmp6 (bone morphogenetic protein 6): (TS28, RNA in situ) PMID:2481605
- Gata4 (GATA binding protein 4): (TS28, RNA in situ) PMID:9231805
- Bicc1 (BicC family RNA binding protein 1): (TS28, RNA in situ) PMID:11231089
- Stc1 (stanniocalcin 1): (TS28, RNA in situ) PMID:9794484; (TS28, immunohistochemistry) PMID:9794484
- Esr1 (estrogen receptor 1 (alpha)): (TS28, RNA in situ) PMID:7592654
- Chtf18 (CTF18, chromosome transmission fidelity factor 18): (TS28, immunohistochemistry) PMID:18250106
- Nr5a1 (nuclear receptor subfamily 5, group A, member 1): (TS28, RNA in situ) PMID:16003771; (TS28, RNA in situ) PMID:8413309
- Wsb2 (WD repeat and SOCS box-containing 2): (TS28, RNA in situ) PMID:17504919
- Plag1 (pleiomorphic adenoma gene 1): (TS28, RNA in situ) PMID:15606491
- Efemp2 (epidermal growth factor-containing fibulin-like extracellular matrix protein 2): (TS28, knock-in reporter)
- Hsd3b (hydroxy-delta-5-steroid dehydrogenase, 3 beta- and steroid delta-isomerase cluster): (TS28, immunohistochemistry) PMID:25725066
- Ncoa4 (nuclear receptor coactivator 4): (TS28, immunohistochemistry) PMID:20354146
- Foxh1 (forkhead box H1): (TS28, immunohistochemistry) PMID:27432806
- Foxg1 (forkhead box G1): (TS28, immunohistochemistry) PMID:37536505
- Cyp17a1 (cytochrome P450, family 17, subfamily a, polypeptide 1): (TS28, RNA in situ) PMID:16003771
- Snai1 (snail family zinc finger 1): (TS28, immunohistochemistry) PMID:25092544
- Myh11 (myosin, heavy polypeptide 11, smooth muscle): (TS28, RNA in situ) PMID:17452023

Further genes annotated to more specific terms (1):
Itln1
